# Regulation of gene expression by Hypoxia-inducible Factor

Organism: Homo sapiens
Source: miEAA, miRPathDB Reactome mature

microRNAs (12):
hsa-miR-107, hsa-miR-140-5p, hsa-miR-145-5p, hsa-miR-182-5p, hsa-miR-199a-5p, hsa-miR-200b-3p, hsa-miR-200c-3p, hsa-miR-3074-3p, hsa-miR-429, hsa-miR-5681b, hsa-miR-6755-5p, hsa-miR-935
